ubiquitin conjugating enzyme activity
Nakaseomyces glabratus CBS 138, Gene Ontology annotations

Isoenergetic transfer of ubiquitin from one protein to another via the reaction X-ubiquitin + Y = Y-ubiquitin + X, where both the X-ubiquitin and Y-ubiquitin linkages are thioester bonds between the C-terminal glycine of ubiquitin and a sulfhydryl side group of a cysteine residue.

Identifier: GO:0061631
Parent terms: is a ubiquitin-protein transferase activity; is a ubiquitin-like protein conjugating enzyme activity
Aspect: molecular function
Evidence codes: IEA electronic annotation

Genes annotated directly: enables, IEA (5):
CAGL0E04752g CAGL0G08063g CAGL0H03157g CAGL0M07568g RAD6
